Organism: Drosophila melanogaster
Source: FlyEnrichr library GO Biological Process 2018
Set type: genes annotated to a Gene Ontology biological process

Genes (11):
- Mtr3 (Mtr3)
- Trf4-1 (Topoisomerase related function 4-1)
- Rrp42 (Rrp42)
- Rrp4 (Rrp4)
- pelo (pelota)
- Rrp40 (Ribosomal RNA processing 40)
- Dis3 (Dis3)
- Rrp45 (Rrp45)
- Trf4-2 (Topoisomerase related function 4-2)
- Rrp46 (Rrp46)
- Ski6 (Ski6)

Gene set: rRNA catabolic process (GO:0016075)
